Cell type: Emergency granulopoietic, Blood
Species: Mus musculus
Database: singleCellBase
Papers: The E3 ubiquitin ligase SPOP controls resolution of systemic inflammation by triggering MYD88 degradation
Tissue: Blood

Markers, PMID 31406379 (4):
Elane, Ctsg, Cebpb, Prtn3
